XAV939
Homo sapiens, Probes & Drugs

Targets (9):
- AXIN2 (axin 2): cellular pActivity 6.43
- PARP1 (poly(ADP-ribose) polymerase 1): inhibitor; biochemical pActivity 5.92
- PARP14 (poly(ADP-ribose) polymerase family member 14): biochemical pActivity 5.23
- PARP4 (poly(ADP-ribose) polymerase family member 4): biochemical pActivity 5.36
- TNKS (tankyrase): inhibitor; biochemical pActivity 7.96; cellular pActivity 8.38
- PARP2 (poly(ADP-ribose) polymerase 2): inhibitor; biochemical pActivity 6.96
- TNKS2 (tankyrase 2): inhibitor; biochemical pActivity 8.38; cellular pActivity 8.28
- PARP3 (poly(ADP-ribose) polymerase family member 3): biochemical pActivity 6.08
- WNT3A (Wnt family member 3A): cellular pActivity 7.11
